Disease: nuclear type mitochondrial complex I deficiency 19
Species: Rattus norvegicus
Database: Rat Genome Database disease ontology annotations
Description: A nuclear type mitochondrial complex I deficiency that has material basis in homozygous or compound heterozygous mutation in the FOXRED1 gene on chromosome 11q24.2.
Identifier: DOID:0112085
Synonyms: FOXRED1-RELATED CONDITION; FOXRED1-RELATED DISORDERS; MC1DN19
Parent terms: is a autosomal recessive disease; is a nuclear type mitochondrial complex I deficiency
Evidence codes: ISO sequence orthology

Genes annotated directly (1):
- Foxred1 (FAD-dependent oxidoreductase domain containing 1): ISO from OMIM; ISO from ClinVar PMID:16199547
